Gene list: PMC10289641-medi-102-e34034-s001.pdf-0-HNF1A HNF1A
Species: Homo sapiens
Database: Enrichr library Rummagene transcription factors
Study: PMC10289641
Set type: gene sets mined from supplementary tables of open-access papers
Resource: https://rummagene.com/

Genes (33):
- JAK3 (Janus kinase 3)
- IL10 (interleukin 10)
- HSP90AA1 (heat shock protein 90 alpha family class A member 1)
- ID3 (inhibitor of DNA binding 3)
- IL7R (interleukin 7 receptor)
- INPP4B (inositol polyphosphate-4-phosphatase type II B)
- HSP90AA4P (heat shock protein 90 alpha family class A member 4, pseudogene)
- IDH2 (isocitrate dehydrogenase (NADP(+)) 2)
- HSD3B2 (hydroxy-delta-5-steroid dehydrogenase, 3 beta- and steroid delta-isomerase 2)
- IGF1R (insulin like growth factor 1 receptor)
- JUN (Jun proto-oncogene, AP-1 transcription factor subunit)
- IFNGR1 (interferon gamma receptor 1)
- IRF2 (interferon regulatory factor 2)
- IKBKE (inhibitor of nuclear factor kappa B kinase subunit epsilon)
- ICOSLG (inducible T cell costimulator ligand)
- INHBA (inhibin subunit beta A)
- INSR (insulin receptor)
- HRAS (HRas proto-oncogene, GTPase)
- HSD3B1 (hydroxy-delta-5-steroid dehydrogenase, 3 beta- and steroid delta-isomerase 1)
- HSPA4 (heat shock protein family A (Hsp70) member 4)
- JMJD1C (jumonji domain containing 1C)
- IKZF1 (IKAROS family zinc finger 1)
- IDH1 (isocitrate dehydrogenase (NADP(+)) 1)
- HOXB13 (homeobox B13)
- JAK1 (Janus kinase 1)
- IGF2R (insulin like growth factor 2 receptor)
- JAK2 (Janus kinase 2)
- IGF2 (insulin like growth factor 2)
- INPP4A (inositol polyphosphate-4-phosphatase type I A)
- INHA (inhibin subunit alpha)
- IRF4 (interferon regulatory factor 4)
- IRS2 (insulin receptor substrate 2)
- IGF1 (insulin like growth factor 1)
